Organism: Homo sapiens
Source: Harmonizome dataset DisGeNET Gene-Disease Associations
Set type: disease
Association: gene-disease associations curated from genetic association studies
Measurement: genetic association by data aggregation from genome-wide association and other genetic association studies

Genes (14):
AP2B1, COL1A1, CYP1B1, FOXC1, FOXC2, MTMR2, MYOC, OPTN, PAX6, PITX2, RPS19, SBF1, SBF2, TFAP2B

Set: Early-Onset Glaucoma
Link: https://www.disgenet.org/browser/0/1/0/C3711383
